PDHK4
Homo sapiens, Harmonizome dataset Kinase Library Tyrosine Kinome Atlas

Set type: kinase
Association: substrate-kinase associations from high-thorughput and low-thoroughput phosphoproteomics data
Measurement: protein expression by mass spectrometry

Genes (100):
- PGRMC2 (progesterone receptor membrane component 2)
- CAPN1 (calpain 1)
- PRKAB1 (protein kinase AMP-activated non-catalytic subunit beta 1)
- RNF2 (ring finger protein 2)
- ZNF367 (zinc finger protein 367)
- RPRD1B (regulation of nuclear pre-mRNA domain containing 1B)
- ARHGEF16 (Rho guanine nucleotide exchange factor 16)
- BRD2 (bromodomain containing 2)
- ZEB2 (zinc finger E-box binding homeobox 2)
- CHD3 (chromodomain helicase DNA binding protein 3)
- RP2 (RP2 activator of ARL3 GTPase)
- PYGL (glycogen phosphorylase L)
- RIC8A (RIC8 guanine nucleotide exchange factor A)
- TMOD1 (tropomodulin 1)
- ANP32B (acidic nuclear phosphoprotein 32 family member B)
- PWP1 (PWP1 homolog, endonuclein)
- OTUD5 (OTU deubiquitinase 5)
- EPHB6 (EPH receptor B6)
- CDC25A (cell division cycle 25A)
- SUN2 (Sad1 and UNC84 domain containing 2)
- DNAJC21 (DnaJ heat shock protein family (Hsp40) member C21)
- NEDD4L (NEDD4 like E3 ubiquitin protein ligase)
- GOLIM4 (golgi integral membrane protein 4)
- SAMSN1 (SAM domain, SH3 domain and nuclear localization signals 1)
- RABL3 (RAB, member of RAS oncogene family like 3)
- HNRNPL (heterogeneous nuclear ribonucleoprotein L)
- AP3B1 (adaptor related protein complex 3 subunit beta 1)
- CLASP2 (cytoplasmic linker associated protein 2)
- SH3BP2 (SH3 domain binding protein 2)
- EPC2 (enhancer of polycomb 2)
- MAP3K5 (mitogen-activated protein kinase kinase kinase 5)
- ETV3 (ETS variant transcription factor 3)
- SUGP1 (SURP and G-patch domain containing 1)
- SETD2 (SET domain containing 2, histone lysine methyltransferase)
- CPT1B (carnitine palmitoyltransferase 1B)
- SLC41A2 (solute carrier family 41 member 2)
- CIT (citron rho-interacting serine/threonine kinase)
- CENPF (centromere protein F)
- NIBAN2 (niban apoptosis regulator 2)
- SAMD9L (sterile alpha motif domain containing 9 like)
- MAP3K2 (mitogen-activated protein kinase kinase kinase 2)
- CEP162 (centrosomal protein 162)
- PELP1 (proline, glutamate and leucine rich protein 1)
- RNASEH2A (ribonuclease H2 subunit A)
- MYBL2 (MYB proto-oncogene like 2)
- NFE2L2 (NFE2 like bZIP transcription factor 2)
- CNOT2 (CCR4-NOT transcription complex subunit 2)
- SMIM24 (small integral membrane protein 24)
- MCM2 (minichromosome maintenance complex component 2)
- TLE3 (TLE family member 3, transcriptional corepressor)
- TWIST1 (twist family bHLH transcription factor 1)
- MX2 (MX dynamin like GTPase 2)
- OSTF1 (osteoclast stimulating factor 1)
- RAD51AP1 (RAD51 associated protein 1)
- SLC4A1AP (solute carrier family 4 member 1 adaptor protein)
- ATP6V0A1 (ATPase H+ transporting V0 subunit a1)
- WIPF2 (WAS/WASL interacting protein family member 2)
- ZNF513 (zinc finger protein 513)
- CWF19L2 (CWF19 like cell cycle control factor 2)
- CCSER2 (coiled-coil serine rich protein 2)
- STOX1 (storkhead box 1)
- MYOZ1 (myozenin 1)
- ZNF121 (zinc finger protein 121)
- PDPK1 (3-phosphoinositide dependent protein kinase 1)
- C11orf58 (chromosome 11 open reading frame 58)
- SLC12A5 (solute carrier family 12 member 5)
- ATAD2 (ATPase family AAA domain containing 2)
- CDC42EP4 (CDC42 effector protein 4)
- WASHC2C (WASH complex subunit 2C)
- WASHC2A (WASH complex subunit 2A)
- CCDC86 (coiled-coil domain containing 86)
- LIMA1 (LIM domain and actin binding 1)
- PPP1CA (protein phosphatase 1 catalytic subunit alpha)
- DPF2 (double PHD fingers 2)
- AKR1C3 (aldo-keto reductase family 1 member C3)
- STRIP1 (striatin interacting protein 1)
- VPS50 (VPS50 subunit of EARP/GARPII complex)
- CLSPN (claspin)
- GOLM1 (golgi membrane protein 1)
- HEMGN (hemogen)
- BAG6 (BAG cochaperone 6)
- NFATC1 (nuclear factor of activated T cells 1)
- POLR1C (RNA polymerase I and III subunit C)
- HTATSF1 (HIV-1 Tat specific factor 1)
- ARID4B (AT-rich interaction domain 4B)
- EIF1AD (eukaryotic translation initiation factor 1A domain containing)
- HNRNPDL (heterogeneous nuclear ribonucleoprotein D like)
- TFRC (transferrin receptor)
- C1orf52 (chromosome 1 open reading frame 52)
- PI4K2A (phosphatidylinositol 4-kinase type 2 alpha)
- FXR2 (FMR1 autosomal homolog 2)
- CNNM3 (cyclin and CBS domain divalent metal cation transport mediator 3)
- KPNB1 (karyopherin subunit beta 1)
- CEP43 (centrosomal protein 43)
- SFSWAP (splicing factor SWAP)
- LLGL2 (LLGL scribble cell polarity complex component 2)
- ATRX (ATRX chromatin remodeler)
- MAGED2 (MAGE family member D2)
- CFAP298 (cilia and flagella associated protein 298)
- SLC12A4 (solute carrier family 12 member 4)
